deferiprone
Homo sapiens, Harmonizome dataset CTD Gene-Chemical Interactions

Link: http://ctdbase.org/detail.go?type=chem&acc=C044919
Set type: chemical
Association: gene-chemical associations by manual literature curation
Measurement: association by literature curation

Genes (9):
- AKT1 (AKT serine/threonine kinase 1)
- CHUK (component of inhibitor of nuclear factor kappa B kinase complex)
- FXN (frataxin)
- IKBKB (inhibitor of nuclear factor kappa B kinase subunit beta)
- MAPK1 (mitogen-activated protein kinase 1)
- MAPK3 (mitogen-activated protein kinase 3)
- SOD1 (superoxide dismutase 1)
- TF (transferrin)
- TNF (tumor necrosis factor)
